Phenotype: metathoracic tibia
Species: Drosophila melanogaster
Database: FlyBase phenotype annotations (phenotypic class, or the anatomical structure affected)
Description: Segment of the metathoracic leg. Proximally, it articulates with the femur and distally with the first tarsal segment. On its posterior side it has 1 transverse row of bristles, between and including longitudinal rows 2 and 3.
Identifier: FBbt:00004709
Synonyms: T3 tibia
Parent terms: is a tibia; part of metathoracic leg
Child terms with annotated genes: metathoracic tibial bract (3); metathoracic tibial transverse bristle row (2); metathoracic tibial preapical bristle (1)

Genes whose perturbation gives this phenotype (9):
- Antp (Antennapedia): Antp<Ns-rvC3> (somatic clone) PMID:11520984
- dac (dachshund): dac<1> PMID:7821215; dac<3> PMID:7821215
- kis (kismet): kis<1> (somatic clone) PMID:10021337; kis<S> (somatic clone) PMID:10021337
- l(2)05271b: l(2)05271b<05271b> PMID:11102372
- mfs(3)G (male female sterile G): mfs(3)G<1>
- trx (trithorax): trx<E3> PMID:10224264; trx<Z16> PMID:10224264; trx<Z11> PMID:10224264; 4 more
- uex (unextended): uex<1>
- vlc (vulcan): vlc<07022> PMID:11102372
- wg (wingless): wg<l-16> PMID:9338778; wg<P> PMID:9338778

Further genes annotated to more specific terms (6):
Ubx, esc, en, RasGAP1, dsh, Dll
